Organism: Mus musculus (genes given as human orthologs)
Source: Harmonizome dataset MPO Gene-Phenotype Associations
Set type: phenotype
Association: gene-phenotype associations from phenotyping studies of knockout mice
Measurement: association by various assays depending on phenotype

Genes (51):
TEX14, MYBL1, TERC, DMRTC2, GNRHR, HSPA4, MAP2, FANCD2, ETV5, MOV10L1, RAD51C, DHH, PIWIL2, RANBP9, PIWIL4, EHD1, TDRD5, SPATA22, TDRD1, PAFAH1B2, GMCL1, DMC1, SUN1, CUL4A, GJA1,
SLC25A31, DAZAP1, UBE2B, BGLAP, ATM, PLD6, CCDC169-SOHLH2, CLCN2, ASZ1, USP1, SYCP3, RNF8, AKAP9, PLEKHA1, ZC3HC1, TDRD9, SGPL1, DNAJA1, LIMK2, PSME4, DDX4, SIRT1, CCNB1IP1, LPIN1, MAEL,
FKBP6

Gene list: abnormal spermatocyte morphology
any structural anomaly of male germ cells that through meiosis give rise to spermatids (Mammalian Phenotype Ontology, MP_0006379)
Link: http://www.informatics.jax.org/searches/Phat.cgi?id=MP:0006379
